Organism: Drosophila melanogaster
Source: Gene Ontology annotations
Aspect: biological process
Evidence codes: IBA biological aspect of ancestor; IEA electronic annotation; ISM sequence model; ISS sequence or structural similarity

Genes annotated directly (8):
- Rgk3 (Rad, Gem/Kir family member 3): involved in, ISM PMID:24992013
- RhoGAP54D (Rho GTPase activating protein at 54D): involved in, ISS
- CG8500 (uncharacterized protein): involved in, ISS; IBA
- Rlip (Ral interacting protein): involved in, IEA; IBA
- Rgk1 (Rad, Gem/Kir family member 1): involved in, ISM PMID:24992013
- Rgk2 (Rad, Gem/Kir family member 2): involved in, ISM PMID:24992013
- RhoU (RhoU): involved in, ISS
- sif (still life): involved in, IEA; IBA

Genes annotated directly: involved in, IEA (18):
Lrrk CG7369 spg CG9098 mbc Epac Sos Gdi PDZ-GEF CG4853 Ziz Zir C3G strat RalGPS Rep Rgl CG34393

Genes annotated directly: involved in, IBA (12):
- CdGAPr (Cd GTPase activating protein-related)
- CG13375 (uncharacterized protein)
- CG30158 (uncharacterized protein)
- CG5521 (uncharacterized protein)
- cyst (cysts)
- gig (gigas)
- Rheb (Ras homolog enriched in brain)
- RhoGAP16F (Rho GTPase activating protein at 16F)
- RhoGAP18B (Rho GTPase activating protein at 18B)
- RhoGAP19D (Rho GTPase activating protein at 19D)
- RhoGAP68F (Rho GTPase activating protein at 68F)
- Vav (Vav guanine nucleotide exchange factor)

Further genes annotated to more specific terms (77):
- Rab9Db (Rab at 9Db)
- Rab32 (Rab32)
- Rab35 (Rab35)
- Rab9Fa (Rab at 9Fa)
- RabX4 (RabX4)
- Rab5 (Rab5)
- Usp8 (Ubiquitin specific protease 8)
- Arf1 (ADP ribosylation factor 1)
- Raf (Raf oncogene)
- RhoGAPp190 (Rho GTPase activating protein p190)
- kappaB-Ras (kappaB-Ras)
- garz (gartenzwerg)
- Rab2 (Rab2)
- Rab18 (Rab18)
- RabX6 (RabX6)
- RhoGAP100F (Rho GTPase activating protein at 100F)
- Rap2l (Ras-associated protein 2-like)
- Rab6 (Rab6)
- Rok (Rho kinase)
- Rab14 (Rab14)
- Rab10 (Rab10)
- Rab9D (Rab at 9D)
- aru (arouser)
- CG6607 (uncharacterized protein)
- RhoGDI (RhoGDI)
- CG5555 (uncharacterized protein)
- Rab39 (Rab39)
- Ras64B (Ras oncogene at 64B)
- drk (downstream of receptor kinase)
- Rab8 (Rab8)
- alpha-Catr (alpha-catenin related)
- CG8907 (uncharacterized protein)
- Plzf (Promyelocytic leukemia zinc finger)
- PlexA (Plexin A)
- Ric (Ras-related protein interacting with calmodulin)
- cta (concertina)
- RabX2 (RabX2)
- Rab3GAP1 (RAB3 GTPase activating protein subunit 1)
- Rab3 (Rab3)
- RacGAP84C (Rac GTPase activating protein at 84C)
- cv-c (crossveinless c)
- RabX5 (RabX5)
- Ras85D (Ras oncogene at 85D)
- Dok (Downstream of kinase)
- RabX1 (RabX1)
- Miro (Mitochondrial Rho)
- Rab9E (Rab at 9E)
- Rab7 (Rab7)
- Rab19 (Rab19)
- Cdep (Chondrocyte-derived ezrin-like domain containing protein)
- Lrr47 (Leucine-rich repeat 47)
- Rab21 (Rab21)
- Rap1 (Rap1 GTPase)
- Rab30 (Rab30)
- CG34408 (uncharacterized protein)
- Rab27 (Rab27)
- Rab26 (Rab26)
- Rab1 (Rab1)
- Rab23 (Rab23)
- Rab4 (Rab4)
- Rac1 (Rac1)
- Graf (GTPase regulator associated with FAK)
- RhoGAP71E (Rho GTPase activating protein at 71E)
- Rab40 (Rab40)
- CG11807 (uncharacterized protein)
- Rab11 (Rab11)
- Rala (Ras-like protein A)
- Cdc42 (Cell division cycle 42)
- Rab9 (Rab9)
- Rac2 (Rac2)
- Sec71 (Secretory 71)
- RhoL (Rho-like)
- Rab9Fb (Rab at 9Fb)
- tum (tumbleweed)
- Nf1 (Neurofibromin 1)
- Mtl (Mig-2-like)
- ksr (kinase suppressor of ras)

GO term: small GTPase-mediated signal transduction
An intracellular signaling cassette in which a small monomeric GTPase relays a signal.
Identifier: GO:0007264
Synonyms: small GTPase mediated signal transduction
Parent terms: is a intracellular signaling cassette
Child terms with annotated genes: Ras protein signal transduction (22); Rho protein signal transduction (19); Rac protein signal transduction (5); ARF protein signal transduction (3); Rab protein signal transduction (35); Ral protein signal transduction (2); Rap protein signal transduction (4)
